Interaction between L1 and Ankyrins
Homo sapiens, Harmonizome dataset Reactome Pathways 2024

Link: https://reactome.org/PathwayBrowser/#/R-HSA-445095
Set type: pathway
Association: protein-pathway associations from curated pathways
Measurement: association by literature curation

Genes (31):
- L1CAM (L1 cell adhesion molecule)
- SCN4B (sodium voltage-gated channel beta subunit 4)
- SPTBN5 (spectrin beta, non-erythrocytic 5)
- SCN4A (sodium voltage-gated channel alpha subunit 4)
- NRCAM (neuronal cell adhesion molecule)
- ANK2 (ankyrin 2)
- SCN1B (sodium voltage-gated channel beta subunit 1)
- ACTB (actin beta)
- SPTBN1 (spectrin beta, non-erythrocytic 1)
- SPTAN1 (spectrin alpha, non-erythrocytic 1)
- KCNQ3 (potassium voltage-gated channel subfamily Q member 3)
- SCN1A (sodium voltage-gated channel alpha subunit 1)
- ANK3 (ankyrin 3)
- SCN3A (sodium voltage-gated channel alpha subunit 3)
- ACTG1 (actin gamma 1)
- SCN10A (sodium voltage-gated channel alpha subunit 10)
- SCN2B (sodium voltage-gated channel beta subunit 2)
- SPTBN2 (spectrin beta, non-erythrocytic 2)
- SCN8A (sodium voltage-gated channel alpha subunit 8)
- SPTBN4 (spectrin beta, non-erythrocytic 4)
- KCNQ2 (potassium voltage-gated channel subfamily Q member 2)
- SPTA1 (spectrin alpha, erythrocytic 1)
- SCN11A (sodium voltage-gated channel alpha subunit 11)
- SPTB (spectrin beta, erythrocytic)
- SCN2A (sodium voltage-gated channel alpha subunit 2)
- ANK1 (ankyrin 1)
- SCN5A (sodium voltage-gated channel alpha subunit 5)
- SCN9A (sodium voltage-gated channel alpha subunit 9)
- NFASC (neurofascin)
- SCN3B (sodium voltage-gated channel beta subunit 3)
- SCN7A (sodium voltage-gated channel alpha subunit 7)
